Organism: Candida albicans SC5314
Source: Candida Genome Database phenotype annotations

Genes whose perturbation gives this phenotype (1):
- SUR7 (Sur7p): null, homozygous diploid, classical genetics PMID:22202230

Phenotype: resistance to chemicals: decreased (cumene hydroperoxide)
Parent terms: is a resistance to chemicals: decreased
